Set: positive regulation of transcription elongation from RNA polymerase II promoter (GO:0032968)
Species: Caenorhabditis elegans
Database: WormEnrichr library GO Biological Process 2018
Set type: genes annotated to a Gene Ontology biological process

Genes (10):
- cdc-73 (Cell division cycle protein 73)
- cdk-12 (Cyclin-dependent kinase 12)
- cdk-9 (putative cyclin-dependent kinase 9)
- elc-1 (Elongin-C)
- elc-2 (Elongin-C)
- emb-5 (Suppressor of Ty 6 homolog)
- F54F7.10 (Elongin-C)
- gtf-2F2 (General transcription factor IIF subunit 2)
- leo-1 (RNA polymerase-associated protein LEO1)
- spt-16 (FACT complex subunit spt-16)
